# NADP+ binding

Organism: Schizosaccharomyces pombe
Source: Gene Ontology annotations
Aspect: molecular function
Evidence codes: IEA electronic annotation

Binding to the oxidized form, NADP+, of nicotinamide-adenine dinucleotide phosphate, a coenzyme involved in many redox and biosynthetic reactions.

Genes annotated directly (1):
- arg11 (N-acetyl-gamma-glutamyl-phosphate reductase/acetylglutamate kinase): enables, IEA

Identifier: GO:0070401
Synonyms: NADP (oxidized) binding; oxidized NADP binding; oxidized nicotinamide adenine dinucleotide phosphate binding
Parent terms: is a anion binding; is a NADP binding
